GO term: positive regulation of transcription by RNA polymerase I
Species: Sus scrofa
Database: Gene Ontology annotations
Description: Any process that activates or increases the frequency, rate or extent of transcription mediated by RNA polymerase I.
Identifier: GO:0045943
Synonyms: positive regulation of transcription from Pol I promoter; positive regulation of transcription from RNA polymerase I promoter; up regulation of transcription from RNA polymerase I promoter; up-regulation of transcription from RNA polymerase I promoter; upregulation of transcription from RNA polymerase I promoter
Parent terms: is a regulation of transcription by RNA polymerase I; is a positive regulation of DNA-templated transcription
Regulates: positively regulates transcription by RNA polymerase I
Child terms with annotated genes: positive regulation of transcription of nucleolar large rRNA by RNA polymerase I (10)
Aspect: biological process
Evidence codes: IBA biological aspect of ancestor; IEA electronic annotation

Genes annotated directly (6):
- A0A286ZYL9: involved in, IBA
- DHX33 (DEAH-box helicase 33): involved in, IBA; IEA
- F1STP6: involved in, IBA
- HEATR1 (HEAT repeat containing 1): involved in, IBA; IEA
- UTP15 (UTP15 small subunit processome component): involved in, IBA; IEA
- WDR75 (WD repeat domain 75): involved in, IEA; IBA

Genes annotated directly: involved in, IEA (8):
- BNC1 (basonuclin zinc finger protein 1)
- EIF2AK3 (eukaryotic translation initiation factor 2 alpha kinase 3)
- WDR43 (WD repeat domain 43)
- ATF4 (activating transcription factor 4)
- ERBB2 (erb-b2 receptor tyrosine kinase 2)
- RASL11A (RAS like family 11 member A)
- LYAR (Ly1 antibody reactive)
- PHF8 (PHD finger protein 8)

Further genes annotated to more specific terms (10):
- DDX11 (DEAD/H-box helicase 11)
- IPPK (inositol-pentakisphosphate 2-kinase)
- MARS1 (methionyl-tRNA synthetase 1)
- MTOR (mechanistic target of rapamycin kinase)
- NCL
- NOL11 (nucleolar protein 11)
- PIH1D1 (PIH1 domain containing 1)
- PWP1 (PWP1 homolog, endonuclein)
- SMARCA4 (SWI/SNF related, matrix associated, actin dependent regulator of chromatin, subfamily a, member 4)
- SMARCB1 (SWI/SNF related, matrix associated, actin dependent regulator of chromatin, subfamily b, member 1)
